Warburg micro syndrome 4
Mus musculus, Rat Genome Database disease ontology annotations

A Warburg micro syndrome that has material basis in autosomal recessive inheritance of homozygous or compound heterozygous mutation in the TBC1D20 gene on chromosome 20p13.

Identifier: DOID:0110719
Synonyms: micro syndrome 4; WARBM4
Parent terms: is a Warburg micro syndrome
Evidence codes: IAGP association of genotype and phenotype; ISO sequence orthology

Genes annotated directly (1):
- Tbc1d20 (TBC1 domain family, member 20): IAGP from MouseDO; ISO from OMIM; ISO from ClinVar PMID:25741868
